# atopic

Organism: Homo sapiens
Source: Harmonizome dataset GeneRIF Biological Term Annotations
Set type: biological term
Association: gene-biological term associations from literature-supported statements describing functions of genes
Measurement: association by literature curation

Genes (306):
IL4R, NGF, TLR1, IFNGR1, NLRP3, PPARG, IL10RA, ITGAM, TNF, CCR4, FABP5, IRF7, KLK7, CCL26, CLDN4, ITGB2, PTGDR, GSTP1, S100A7, IL31RA, MUC5AC, TRPA1, NPSR1, MMP9, CMA1,
GSTT1, LRRC32, STAT1, IL25, BCL3, TGM1, SOCS5, FADS1, IL6R, HRNR, HNMT, CALML5, APLN, FLG, BCL11B, IVL, TNC, ARG1, TRPC6, IRAK3, TNFSF8, MIR155, NPY, NAMPT, CRP,
TGFB1, CTLA4, IL32, LTBP1, TBXA2R, UCHL1, MS4A2, CALCA, ENPP2, TP63, SELP, FADS2, JAK1, TBC1D4, GRP, IGHE, SMAD3, HMOX1, CCR8, HAVCR1, CCL7, PPBPP1, FCGR1A, CTNNA1, IL5RA,
DEFB1, MIR146A, IGES, SPINK5, ADAM33, SOCS3, CCR5, IL7R, CCL5, CXCR3, LCE3B, LTC4S, CKLF, SMPD1, CCND1, SEMA3A, HAS3, TSLP, TLR9, CDKN1A, TLR4, ITGA2B, CSF2, IL13, CLDN1,
TNFRSF14, EGFR, CARD8, DOCK8, IL12RB1, CD69, PTGDR2, TLR2, CCR3, IL21, CD63, IL17C, IL22, MIR125B1, TNFSF13, IL6, TNFSF18, CRH, CAMP, PF4, CASP14, ITCH, TMEM79, IFNA2, CASP3,
DEFB4A, CD14, IL10, TNFSF14, ENO1, RNASE2, TAC1, HTR2A, MIF, PDYN, BLMH, BDNF, BCL2A1, CXCL9, CXCR2, CYSLTR2, PRKCA, PPIA, SCGB3A2, ADM2, DCD, ORMDL3, FCER1G, CCL1, FLG2,
IL17A, PSIP1, PLAUR, COL6A5, CCL28, FCGR3A, CCL11, CTSL, SMPD2, ITGB3, CCL2, NGFR, RNASE3, CD209, C3, MYB, SPRR1A, CCL13, NAT2, IL9, CHML, CMKLR1, REL, AQP3, AHR,
TNFSF4, FMR1, ALDH1A1, IL13RA2, CCL24, CXCR1, HAVCR2, LAMA3, CTSE, TNFRSF18, S100A11, CRLF2, PCDH1, CRHR1, CX3CL1, VEGFA, ACTL9, HTR1A, WDR36, VIP, CASP8, IL13RA1, ANOS1, CHIA, ASPRV1,
CYSLTR1, TIRAP, KIF3A, PRG2, DEFB103B, IL17RB, ELP1, CDH1, IRF1, SMAD2, HSPD1, AKR1C3, TIMP1, SERPINE1, CXCL11, SQSTM1, IL2RA, IFNL1, FLT4, CCL17, HBEGF, RETN, TRPV1, IL12B, PPARA,
ITGAL, APOA1, ALB, TGM5, IFNG, CSTA, JAK2, TGM2, ANXA2, VDR, IL15, F2RL1, GATA3, CDSN, CCR1, IL5, EPX, TGM3, GSTM1, CLEC7A, CCL23, EMSY, OCLN, ORAI1, TJP1,
CCL18, IL4, PLAU, MIR21, IL31, FOXP3, KITLG, IL12RB2, OPN3, MBL2, TLR6, DNMT1, LCE3C, IRF3, SLC6A4, ITGA1, IL33R, TNFSF13B, CCL27, CCL22, ADRB2, NTRK1, IL37, IL1B, IL16,
FCER1A, IRF2, HRH4, LORICRIN, CXCL10, IL12A, APOC1, SELE, RELA, IL17F, CX3CR1, MUC16, PAFAH1B1, SERPINB4, IL9R, IL33, NLRP1, STAT3, ERBB2, DPP4, STAT6, TNFSF12, NOD2, TGFB2, ELOVL5,
OVOL1, CXCL12, NOD1, LTA, IL18, CCR2
